Organism: Saccharomyces cerevisiae S288C
Source: Saccharomyces Genome Database phenotype annotations

Genes whose perturbation gives this phenotype (143):
- AIM4 (Aim4p): null, systematic mutation set PMID:21179023
- AIM44 (Aim44p): null, systematic mutation set PMID:21179023
- APL6 (AP-3 complex subunit beta): null, systematic mutation set PMID:21179023
- APQ12 (Apq12p): null, systematic mutation set PMID:21179023
- ARO1 (pentafunctional protein ARO1p): null, systematic mutation set PMID:21179023
- ARP8 (Arp8p): null, systematic mutation set PMID:21179023
- ASH1 (DNA-binding transcription repressor ASH1): null, systematic mutation set PMID:21179023
- ATG21 (Atg21p): null, systematic mutation set PMID:21179023
- BDF2 (Bdf2p): null, systematic mutation set PMID:21179023
- BNI4 (Bni4p): null, systematic mutation set PMID:21179023
- BRR1 (Brr1p): null, systematic mutation set PMID:21179023
- BUD21 (Bud21p): null, systematic mutation set PMID:21179023
- BUD3 (Bud3p): null, systematic mutation set PMID:21179023
- BUG1 (Bug1p): null, systematic mutation set PMID:21179023
- CCH1 (calcium channel protein CCH1): null, systematic mutation set PMID:21179023
- CHS7 (Chs7p): null, systematic mutation set PMID:21179023
- CIN4 (Arf family GTPase CIN4): null, systematic mutation set PMID:21179023
- CKI1 (bifunctional choline kinase/ethanolamine kinase CKI1): null, systematic mutation set PMID:21179023
- CMP2 (calcineurin catalytic subunit A): null, systematic mutation set PMID:21179023
- CNB1 (calcineurin regulatory subunit B): null, systematic mutation set PMID:21179023
- CPR1 (peptidylprolyl isomerase CPR1): null, systematic mutation set PMID:21179023
- CTF18 (Ctf18p): null, systematic mutation set PMID:21179023
- CTF4 (chromatin-binding protein CTF4): null, systematic mutation set PMID:21179023
- DBP3 (RNA-dependent ATPase DBP3): null, systematic mutation set PMID:21179023
- DCC1 (Dcc1p): null, systematic mutation set PMID:21179023
- DOA1 (Doa1p): null, systematic mutation set PMID:21179023
- EAF1 (Eaf1p): null, systematic mutation set PMID:21179023
- EAF3 (Eaf3p): null, systematic mutation set PMID:21179023
- EAF7 (Eaf7p): null, systematic mutation set PMID:21179023
- ELF1 (Elf1p): null, systematic mutation set PMID:21179023
- ELO2 (fatty acid elongase ELO2): null, systematic mutation set PMID:21179023
- EOS1 (Eos1p): null, systematic mutation set PMID:21179023
- ERD1 (Erd1p): null, systematic mutation set PMID:21179023
- FIR1 (Fir1p): null, systematic mutation set PMID:21179023
- FUS3 (mitogen-activated serine/threonine-protein kinase FUS3): null, systematic mutation set PMID:21179023
- GBP2 (single-stranded telomeric DNA-binding/mRNA-binding protein): null, systematic mutation set PMID:21179023
- GCR2 (Gcr2p): null, systematic mutation set PMID:21179023
- GDA1 (guanosine diphosphatase): null, systematic mutation set PMID:21179023
- GGA1 (ubiquitin-binding protein): null, systematic mutation set PMID:21179023
- GIM4 (tubulin-binding prefolding complex subunit GIM4): null, systematic mutation set PMID:21179023
- GTR1 (Rag GTPase GTR1): null, systematic mutation set PMID:21179023
- GUP1 (O-acyltransferase): null, systematic mutation set PMID:21179023
- HAP5 (Hap5p): null, systematic mutation set PMID:21179023
- HCM1 (Hcm1p): null, systematic mutation set PMID:21179023
- HCR1 (translation initiation factor eIF3 core subunit j): null, systematic mutation set PMID:21179023
- HHT1 (histone H3): null, systematic mutation set PMID:21179023
- HHT2 (histone H3): null, systematic mutation set PMID:21179023
- HTA1 (histone H2A): null, systematic mutation set PMID:21179023
- IES2 (Ies2p): null, systematic mutation set PMID:21179023
- IKI3 (Elongator subunit IKI3): null, systematic mutation set PMID:21179023
- IMD2 (IMP dehydrogenase IMD2): overexpression, classical genetics PMID:12016207
- INP54 (phosphoinositide 5-phosphatase INP54): null, systematic mutation set PMID:21179023
- IPK1 (inositol pentakisphosphate 2-kinase): null, systematic mutation set PMID:21179023
- IRC3 (double-stranded DNA-dependent ATPase): null, systematic mutation set PMID:21179023
- IST3 (U2 snRNP complex subunit IST3): null, systematic mutation set PMID:21179023
- JJJ1 (Jjj1p): null, systematic mutation set PMID:21179023
- LEA1 (U2 snRNP complex subunit LEA1): null, systematic mutation set PMID:21179023
- LIN1 (U5 snRNP complex subunit LIN1): null, systematic mutation set PMID:21179023
- LSM7 (Sm-like protein LSM7): null, systematic mutation set PMID:21179023
- MEH1 (Meh1p): null, systematic mutation set PMID:21179023
- MET18 (Met18p): null, classical genetics PMID:12016207; null, systematic mutation set PMID:12016207; null, systematic mutation set PMID:21179023
- MIH1 (putative tyrosine protein phosphatase MIH1): null, classical genetics PMID:11535588
- MKS1 (Mks1p): null, systematic mutation set PMID:21179023
- MMS1 (Mms1p): null, systematic mutation set PMID:21179023
- MRC1 (chromatin-modulating protein MRC1): null, systematic mutation set PMID:21179023
- MRE11 (MRX complex nuclease subunit): null, systematic mutation set PMID:21179023
- MSC1 (double-strand break repair enhancer MSC1): null, systematic mutation set PMID:21179023
- MSI1 (Msi1p): null, systematic mutation set PMID:21179023
- MSS18 (Mss18p): null, systematic mutation set PMID:21179023
- MTC6 (Mtc6p): null, systematic mutation set PMID:21179023
- MUB1 (MYND-type zinc finger protein MUB1): null, systematic mutation set PMID:21179023
- MUD1 (Mud1p): null, systematic mutation set PMID:21179023
- MUD2 (Mud2p): null, systematic mutation set PMID:21179023
- NAM7 (ATP-dependent RNA helicase NAM7): null, systematic mutation set PMID:21179023
- NIP100 (Nip100p): null, systematic mutation set PMID:21179023
- NOP12 (rRNA-processing protein NOP12): null, systematic mutation set PMID:21179023
- NUP100 (FG-nucleoporin NUP100): null, systematic mutation set PMID:21179023
- NUP60 (FG-nucleoporin NUP60): null, systematic mutation set PMID:21179023
- PBP1 (Pbp1p): null, systematic mutation set PMID:21179023
- PIH1 (Pih1p): null, systematic mutation set PMID:21179023
- PKH3 (protein kinase PKH3): null, systematic mutation set PMID:21179023
- PMS1 (ATP-binding mismatch repair protein): null, systematic mutation set PMID:21179023
- PPZ1 (salt homeostasis regulator): null, systematic mutation set PMID:21179023
- PRK1 (serine/threonine protein kinase PRK1): null, systematic mutation set PMID:21179023
- PUF6 (Puf6p): null, systematic mutation set PMID:21179023
- RAD17 (Rad17p): null, systematic mutation set PMID:21179023
- RAD24 (Rad24p): null, systematic mutation set PMID:21179023
- RAD5 (DNA helicase RAD5): null, systematic mutation set PMID:21179023
- RAD57 (putative DNA-dependent ATPase RAD57): null, systematic mutation set PMID:21179023
- RIF1 (DNA-binding protein RIF1): null, systematic mutation set PMID:21179023
- RLF2 (Rlf2p): null, systematic mutation set PMID:21179023
- RPS4A (40S ribosomal protein eS4 RPS4A): null, systematic mutation set PMID:21179023
- RRP6 (exosome nuclease subunit RRP6): null, systematic mutation set PMID:21179023
- RRP8 (25S rRNA (adenine645-N1)-methyltransferase): null, systematic mutation set PMID:21179023
- RSC2 (Rsc2p): null, systematic mutation set PMID:21179023
- RTG1 (Rtg1p): null, systematic mutation set PMID:21179023
- RTG3 (Rtg3p): null, systematic mutation set PMID:21179023
- RTS1 (protein phosphatase 2A regulatory subunit RTS1): null, systematic mutation set PMID:21179023
- RTT106 (Rtt106p): null, systematic mutation set PMID:21179023
- RTT107 (Rtt107p): null, systematic mutation set PMID:21179023
- SAM37 (SAM complex subunit SAM37): null, systematic mutation set PMID:21179023
- SAP155 (Sap155p): null, systematic mutation set PMID:21179023
- SAS4 (Sas4p): null, systematic mutation set PMID:21179023
- SCD6 (Scd6p): null, systematic mutation set PMID:21179023
- SER2 (phosphoserine phosphatase): null, systematic mutation set PMID:21179023
- SET2 (histone methyltransferase SET2): null, systematic mutation set PMID:21179023
- SGF11 (SAGA histone acetyltransferase complex subunit SGF11): null, systematic mutation set PMID:21179023
- SGF73 (deubiquitination module subunit SGF73): null, systematic mutation set PMID:21179023
- SIR2 (NAD-dependent histone deacetylase SIR2): null, systematic mutation set PMID:21179023
- SIR4 (chromatin-silencing protein SIR4): null, systematic mutation set PMID:21179023
- SLG1 (Slg1p): null, systematic mutation set PMID:21179023
- SLX9 (Slx9p): null, systematic mutation set PMID:21179023
- SND3 (Snd3p): null, systematic mutation set PMID:21179023
- SPT2 (Spt2p): null, systematic mutation set PMID:21179023
- SRL4 (Srl4p): null, classical genetics PMID:18337697
- SRO9 (Sro9p): null, systematic mutation set PMID:21179023
- SRP40 (Srp40p): null, systematic mutation set PMID:21179023
- SSF1 (rRNA-binding ribosome biosynthesis protein): null, systematic mutation set PMID:21179023
- SUM1 (Sum1p): null, systematic mutation set PMID:21179023
- SWI3 (Swi3p): null, systematic mutation set PMID:21179023
- SWI4 (SBF complex DNA-binding subunit SWI4): null, systematic mutation set PMID:21179023
- SWI5 (DNA-binding transcription factor SWI5): null, systematic mutation set PMID:21179023
- TCO89 (Tco89p): null, systematic mutation set PMID:21179023
- TGS1 (RNA methyltransferase): null, systematic mutation set PMID:21179023
- TIF1 (translation initiation factor eIF4A): null, systematic mutation set PMID:21179023
- TMA23 (Tma23p): null, systematic mutation set PMID:21179023
- TPO1 (polyamine transporter TPO1): overexpression, classical genetics PMID:12016207
- TPS2 (trehalose-phosphatase TPS2): null, systematic mutation set PMID:21179023
- TSA1 (thioredoxin peroxidase TSA1): null, systematic mutation set PMID:21179023
- TSR2 (Tsr2p): null, systematic mutation set PMID:21179023
- TSR3 (ribosome biogenesis protein TSR3): null, systematic mutation set PMID:21179023
- UBA4 (Uba4p): null, systematic mutation set PMID:21179023
- UBP2 (ubiquitin-specific protease UBP2): null, systematic mutation set PMID:21179023
- UBP8 (ubiquitin-specific protease UBP8): null, systematic mutation set PMID:21179023
- UBR1 (E3 ubiquitin-protein ligase UBR1): null, systematic mutation set PMID:21179023
- UBR2 (putative ubiquitin-protein ligase UBR2): null, systematic mutation set PMID:12016207; null, systematic mutation set PMID:21179023
- VID22 (Vid22p): null, systematic mutation set PMID:21179023
- VIP1 (inositol polyphosphate kinase VIP1): null, systematic mutation set PMID:21179023
- WHI4 (Whi4p): null, systematic mutation set PMID:21179023
- YGR237C (uncharacterized protein): null, systematic mutation set PMID:21179023
- YKU80 (ATP-dependent DNA helicase YKU80): null, systematic mutation set PMID:21179023
- YMD8 (Ymd8p): null, systematic mutation set PMID:21179023
- YTA7 (chromatin segregase YTA7): null, systematic mutation set PMID:21179023

Phenotype: resistance to chemicals: increased (mycophenolic acid)
Parent terms: is a resistance to chemicals: increased
